microRNA set: NONHSAG046716
Species: Homo sapiens
Database: miEAA, NPInter mature

microRNAs (2):
- hsa-miR-138-2-3p
- hsa-miR-218-1-3p
